Set: TG(18:1(9Z)/20:2n6/22:2(13Z,16Z))
Species: Homo sapiens
Database: Harmonizome dataset HMDB Metabolites of Enzymes
Link: http://www.hmdb.ca/metabolites/HMDB50051
Set type: metabolite
Association: protein-metabolite associations by manual literature curation
Measurement: association by literature curation

Genes (34):
- APOA1 (apolipoprotein A1)
- APOA4 (apolipoprotein A4)
- APOA5 (apolipoprotein A5)
- APOB (apolipoprotein B)
- APOC3 (apolipoprotein C3)
- APOE (apolipoprotein E)
- CD36 (CD36 molecule (CD36 blood group))
- CEL (carboxyl ester lipase)
- CES1 (carboxylesterase 1)
- CETP (cholesteryl ester transfer protein)
- CPT1A (carnitine palmitoyltransferase 1A)
- CPT1B (carnitine palmitoyltransferase 1B)
- CPT2 (carnitine palmitoyltransferase 2)
- DGAT1 (diacylglycerol O-acyltransferase 1)
- DGAT2 (diacylglycerol O-acyltransferase 2)
- LIPA (lipase A, lysosomal acid type)
- LIPC (lipase C, hepatic type)
- LIPE (lipase E, hormone sensitive type)
- LIPF (lipase F, gastric type)
- LIPG (lipase G, endothelial type)
- LPL (lipoprotein lipase)
- MGLL (monoglyceride lipase)
- MOGAT1 (monoacylglycerol O-acyltransferase 1)
- MOGAT2 (monoacylglycerol O-acyltransferase 2)
- MOGAT3 (monoacylglycerol O-acyltransferase 3)
- MTTP (microsomal triglyceride transfer protein)
- P4HB (prolyl 4-hydroxylase subunit beta)
- PLB1 (phospholipase B1)
- PNLIP (pancreatic lipase)
- PNLIPRP1 (pancreatic lipase related protein 1)
- PNLIPRP2 (pancreatic lipase related protein 2 (gene/pseudogene))
- PNPLA3 (patatin like domain 3, 1-acylglycerol-3-phosphate O-acyltransferase)
- PNPLA4 (patatin like domain 4, phospholipase and triacylglycerol lipase)
- SLC27A1 (solute carrier family 27 member 1)
